# thyroid hormone transmembrane transporter activity

Organism: Macaca mulatta
Source: Gene Ontology annotations
Aspect: molecular function
Evidence codes: IBA biological aspect of ancestor; IEA electronic annotation

Enables the transfer of thyroid hormones from one side of a membrane to the other. Thyroid hormone are any of the compounds secreted by the thyroid gland, largely thyroxine and triiodothyronine.

Genes annotated directly (2):
- SLC16A2 (solute carrier family 16 member 2): enables, IBA; IEA
- SLCO4A1 (solute carrier organic anion transporter family member 4A1): enables, IBA

Genes annotated directly: enables, IEA (5):
SLC7A5, SLCO1C1, SLC16A10, SLC7A8, SLC17A4

Identifier: GO:0015349
Parent terms: is a secondary active transmembrane transporter activity
